Organism: Gallus gallus
Source: Gene Ontology annotations
Aspect: biological process
Further genes annotated only to more specific terms: 563
Evidence codes: IEA electronic annotation

Genes annotated directly: involved in, IEA (9):
HEXB, NT5DC4, B3GNT4, GFPT2, NT5C2, HEXA, GFPT1, B3GNT3, GPI

GO term: carbohydrate derivative metabolic process
The chemical reactions and pathways involving carbohydrate derivative.
Identifier: GO:1901135
Synonyms: carbohydrate derivative metabolism
Parent terms: is a metabolic process
Child terms with annotated genes: fructose 6-phosphate metabolic process (6); fructose 2,6-bisphosphate metabolic process (5); aminoglycan metabolic process (46); amino sugar metabolic process (27); pentose-phosphate shunt, oxidative branch (3); glycoprotein metabolic process (249); nucleoside metabolic process (31); nucleotide-sugar metabolic process (30); 2'-deoxyribonucleotide metabolic process (30); glycoside metabolic process (6); glyceraldehyde-3-phosphate metabolic process (6); ribose phosphate metabolic process (162); fructose 1,6-bisphosphate metabolic process (6); beta-D-galactose catabolic process via UDP-galactose, Leloir pathway (4); glucose 6-phosphate metabolic process (14); D-xylulose 5-phosphate metabolic process (1); alditol phosphate metabolic process (6); carbohydrate derivative catabolic process (116); carbohydrate derivative biosynthetic process (389); liposaccharide metabolic process (66)
